ectopic adenohypophysis
Mus musculus, Mouse Genome Informatics, Mammalian Phenotype annotations of single-gene genotypes

an anterior pituitary gland located outside of its normal position due to arrest of migration from a pharyngeocranial location to the sellar region; a portion or all of the adenohypophysis may persist in the pathway of the pharyngeal pouch, either in the nasopharyngeal wall or within the sphenoid bone

Identifier: MP:0013357
Synonyms: ectopic adenophysis; ectopic anterior pituitary gland; ectopic anterior pituitary lobe; ectopic nasopharyngeal pituitary; ectopic pituitary anterior lobe
Parent terms: is a abnormal adenohypophysis morphology

Genes whose perturbation gives this phenotype (1):
- Hesx1 (homeobox gene expressed in ES cells): Hesx1<tm3Jpmb>/Hesx1<tm3Jpmb> PMID:19093031
